Gene list: GOBP_MYOSIN_FILAMENT_ORGANIZATION
Species: Homo sapiens
Database: MSigDB 2026.2.Hs, GO biological process
Description: myosin filament organization
Exact source: GO:0031033

Members (5):
- DAPK3 (death associated protein kinase 3)
- TTN (titin)
- MYH11 (myosin heavy chain 11)
- RAP1GDS1 (Rap1 GTPase-GDP dissociation stimulator 1)
- TCAP (titin-cap)
